# T-helper 1 cell activation

Organism: Sus scrofa
Source: Gene Ontology annotations
Aspect: biological process
Evidence codes: IEA electronic annotation

The change in morphology and behavior of a T-helper 1 cell resulting from exposure to a mitogen, cytokine, chemokine, cellular ligand, or an antigen for which it is specific.

Genes annotated directly (1):
- AP3B1 (adaptor related protein complex 3 subunit beta 1): involved in, IEA

Identifier: GO:0035711
Synonyms: Th1 cell activation
Parent terms: is a CD4-positive, alpha-beta T cell activation
